response to platinum ion (GO:0070541)
Rattus norvegicus, miEAA, GO Annotations indirect mature

microRNAs (1):
- rno-miR-210-3p
